TMEM41B (Homo sapiens): relations recorded in curated interaction databases

TMEM41B interacts with ABCD3 (BioGRID) [PMID 30352685]; ACSL3 (BioGRID) [PMID 30352685]; AFG3L2 (BioGRID) [PMID 30352685]; AMFR (BioGRID) [PMID 30352685]; APOB (IntAct/BioGRID) [PMID 26186194, 28514442, 30352685]; ARCN1 (BioGRID) [PMID 30352685]; ARL6IP5 (BioGRID) [PMID 30352685]; ATF1 (BIND) [PMID 15806162]; ATF2 (BIND) [PMID 15546613]; ATP1B3 (BioGRID) [PMID 30352685]; ATP2A1 (BioGRID) [PMID 34079125]; ATP4A (BioGRID) [PMID 30352685]; BCAR1 (BioGRID) [PMID 33001583]; BCL3 (BIND) [PMID 15829968]; BMI1 (BioGRID) [PMID 24457600]; CAD (BioGRID) [PMID 30352685]; CANX (BioGRID) [PMID 30352685]; CCT3 (BioGRID) [PMID 30352685]; CCT6A (BioGRID) [PMID 30352685]; CCT8 (BioGRID) [PMID 30352685]; CDC42 (BioGRID) [PMID 31871319]; CDS2 (BioGRID) [PMID 30352685]; CHUK (BIND) [PMID 15494311, 15808510]; CLPTM1 (BioGRID) [PMID 30352685]; COPA (BioGRID) [PMID 30352685].
TMEM41B interacts with COPB1 (BioGRID) [PMID 30352685]; COPB2 (BioGRID) [PMID 30352685]; COPG1 (BioGRID) [PMID 30352685]; COPG2 (BioGRID) [PMID 30352685]; CREB1 (BIND) [PMID 15806162]; CREBBP (BIND) [PMID 15808510]; CTNNB1 (BIND) [PMID 15592430, 15829968]; CYB5R3 (BioGRID) [PMID 30352685]; DDOST (BioGRID) [PMID 30352685]; DERL1 (BioGRID) [PMID 34079125]; DHCR24 (BioGRID) [PMID 30352685]; DHCR7 (BioGRID) [PMID 30352685]; DHX9 (BioGRID) [PMID 30352685]; DNAJA1 (BioGRID) [PMID 30352685]; DPYS (BioGRID) [PMID 26186194]; DYNC1I2 (BioGRID) [PMID 28718761]; E2F1 (BIND) [PMID 11799067, 15574337]; E2F2 (BIND) [PMID 15574337]; E2F3 (BIND) [PMID 15574337]; E2F4 (BIND) [PMID 11799067, 15525513, 15782160]; EEF1A1 (BioGRID) [PMID 30352685]; ELAVL1 (BioGRID) [PMID 19322201]; ELK1 (BIND) [PMID 15806162]; EP300 (BIND) [PMID 15494311]; EPRS1 (BioGRID) [PMID 30352685].
TMEM41B interacts with ERBB2 (BIND) [PMID 15380516]; ERCC3 (BIND) [PMID 15893730]; ERLIN1 (BioGRID) [PMID 30352685]; ERLIN2 (BioGRID) [PMID 30352685]; ESR1 (BIND) [PMID 15808510]; ESR2 (BioGRID) [PMID 29509190]; ESX1 (BIND) [PMID 15897875]; FANCI (BioGRID) [PMID 30352685]; FLVCR1 (BioGRID) [PMID 30352685]; FPR2 (BioGRID) [PMID 33961781]; FZR1 (BioGRID) [PMID 33306668]; GCN1 (BioGRID) [PMID 30352685]; GEMIN4 (BioGRID) [PMID 30352685]; GOLT1B (BioGRID) [PMID 30352685]; GPAT4 (BioGRID) [PMID 30352685]; GPR89A (BioGRID) [PMID 30352685]; GPR89B (BioGRID) [PMID 30352685]; GTF2B (BIND) [PMID 15897875]; H3-4 (BIND) [PMID 15494311]; H4C1 (BioGRID) [PMID 30804502]; H4C11 (BioGRID) [PMID 30804502]; H4C12 (BioGRID) [PMID 30804502]; H4C13 (BioGRID) [PMID 30804502]; H4C14 (BioGRID) [PMID 30804502]; H4C15 (BioGRID) [PMID 30804502].
TMEM41B interacts with H4C16 (BioGRID) [PMID 30804502]; H4C2 (BioGRID) [PMID 30804502]; H4C3 (BioGRID) [PMID 30804502]; H4C4 (BioGRID) [PMID 30804502]; H4C5 (BioGRID) [PMID 30804502]; H4C6 (BioGRID) [PMID 30804502]; H4C8 (BioGRID) [PMID 30804502]; H4C9 (BioGRID) [PMID 30804502]; HACD3 (BioGRID) [PMID 30352685]; HDAC3 (BIND) [PMID 15494311, 15829968]; HEATR1 (BioGRID) [PMID 30352685]; HLA-A (BioGRID) [PMID 30352685]; HNRNPH1 (BioGRID) [PMID 26760575]; HNRNPU (BioGRID) [PMID 30352685]; HSP90AB1 (BioGRID) [PMID 30352685]; HSPA9 (BioGRID) [PMID 30352685]; ICMT (BioGRID) [PMID 30352685]; IFI35 (BIND) [PMID 15380516]; IFT70B (IntAct/BioGRID) [PMID 27173435]; IKBKB (BIND) [PMID 15494311]; IPO7 (BioGRID) [PMID 30352685]; IPO8 (BioGRID) [PMID 30352685]; IRS4 (BioGRID) [PMID 30352685]; JUN (BIND) [PMID 15546613, 15806162]; KAT5 (BIND) [PMID 15829968].
TMEM41B interacts with KHSRP (BioGRID) [PMID 30352685]; KLF2 (BIND) [PMID 15735666]; LBR (BioGRID) [PMID 30352685]; LMBR1L (BioGRID) [PMID 31073040]; LMNA (BioGRID) [PMID 32344865]; LMNB1 (BioGRID) [PMID 30352685]; LRPPRC (BioGRID) [PMID 30352685]; MAP3K1 (BIND) [PMID 15829968]; MAPK6 (BioGRID) [PMID 26972000]; MBD1 (BIND) [PMID 14633992]; MBD2 (BIND) [PMID 14633992]; MBD3 (BIND) [PMID 14633992]; MECP2 (BIND) [PMID 14633992]; MED1 (BIND) [PMID 15989967]; MFSD11 (BioGRID) [PMID 33961781]; MFSD4A (BioGRID) [PMID 33961781]; MLEC (BioGRID) [PMID 30352685]; MT-CO2 (BioGRID) [PMID 30352685]; MYC (BIND) [PMID 15856024]; MYCN (BIND) [PMID 15660126]; NCL (BioGRID) [PMID 30352685]; NCOA3 (BIND) [PMID 15808510]; NCOR1 (BIND) [PMID 15829968]; NCOR2 (BIND) [PMID 15494311]; NFKB1 (BIND) [PMID 15494311, 15829968].
TMEM41B interacts with NOMO1 (BioGRID) [PMID 30352685]; NUP205 (BioGRID) [PMID 30352685]; NUP210 (BioGRID) [PMID 30352685]; ORC2 (BIND) [PMID 15910003]; PDE4B (BioGRID) [PMID 34039624]; PGRMC1 (BioGRID) [PMID 30352685]; PHB1 (BioGRID) [PMID 30352685]; PHB2 (BioGRID) [PMID 30352685]; PHGDH (BioGRID) [PMID 30352685]; PIAS2 (BIND) [PMID 15580267]; POLR2A (BIND) [PMID 15565158, 15808510, 15829968, 15899964]; PPP2CB (IntAct/BioGRID) [PMID 26496610]; PRKDC (BioGRID) [PMID 30352685]; PSMC2 (BioGRID) [PMID 30352685]; PSMD2 (BioGRID) [PMID 30352685]; PTDSS1 (BioGRID) [PMID 30352685]; PTDSS2 (BioGRID) [PMID 30352685]; PTP4A3 (IntAct) [PMID 17353931]; QSOX2 (BioGRID) [PMID 30352685]; RAB8A (BioGRID) [PMID 30352685]; RABL3 (BioGRID) [PMID 30352685]; RB1 (BIND) [PMID 15716956]; RBL2 (BIND) [PMID 15525513]; RELA (BIND) [PMID 15494311, 15652748, 15660126]; RHOA (BioGRID) [PMID 31871319].
TMEM41B interacts with RHOB (BioGRID) [PMID 31871319]; RHOC (BioGRID) [PMID 31871319]; RHOG (BioGRID) [PMID 31871319]; RHOJ (BioGRID) [PMID 31871319]; RHOT2 (BioGRID) [PMID 30352685]; RNF4 (BioGRID) [PMID 29180619]; RPL3 (BioGRID) [PMID 30352685]; RPL7 (BioGRID) [PMID 30352685]; RPN1 (BioGRID) [PMID 30352685]; RPN2 (BioGRID) [PMID 30352685]; RPS27 (BioGRID) [PMID 30352685]; RPS27A (BioGRID) [PMID 30352685]; RUVBL1 (BIND) [PMID 15829968]; RUVBL2 (BIND) [PMID 15829968]; SAMM50 (BioGRID) [PMID 30352685]; SEC61A1 (BioGRID) [PMID 30352685]; SERPINB13 (BIND) [PMID 15829968]; SFXN1 (BioGRID) [PMID 30352685]; SLC16A1 (BioGRID) [PMID 30352685]; SLC1A1 (BioGRID) [PMID 33961781]; SLC1A5 (BioGRID) [PMID 30352685]; SLC22A2 (BioGRID) [PMID 31318583]; SLC25A3 (BioGRID) [PMID 30352685]; SLC25A5 (BioGRID) [PMID 30352685]; SLC2A8 (BioGRID) [PMID 33961781].
TMEM41B interacts with SLC5A6 (BioGRID) [PMID 30352685]; SLC6A15 (BioGRID) [PMID 30352685]; SLC6A8 (BioGRID) [PMID 30352685]; SLC7A1 (BioGRID) [PMID 30352685]; SLC7A5 (BioGRID) [PMID 30352685]; SOAT1 (BioGRID) [PMID 30352685]; SP1 (BIND) [PMID 11988536]; SPPL2B (BioGRID) [PMID 33961781]; SPTLC1 (BioGRID) [PMID 30352685]; SRF (BIND) [PMID 15806162]; STT3A (BioGRID) [PMID 30352685]; STYK1 (IntAct/BioGRID) [PMID 32707033]; TAB2 (BIND) [PMID 15829968]; TAF1 (BIND) [PMID 15899964, 15988478]; TCTN3 (IntAct/BioGRID) [PMID 26638075]; TFRC (BioGRID) [PMID 30352685]; TGOLN2 (BioGRID) [PMID 35696571]; TIPARP (BioGRID) [PMID 35439318]; TM9SF3 (BioGRID) [PMID 30352685]; TMED10 (BioGRID) [PMID 30352685]; TMEM115 (BioGRID) [PMID 30352685]; TMEM165 (BioGRID) [PMID 30352685]; TMEM184A (BioGRID) [PMID 33961781]; TMEM43 (BioGRID) [PMID 30352685]; TMEM63A (BioGRID) [PMID 33961781].
TMEM41B interacts with TMEM72 (BioGRID) [PMID 33961781]; TRAP1 (BioGRID) [PMID 30352685]; TRIM67 (BioGRID) [PMID 36215168]; TUFM (BioGRID) [PMID 30352685]; UBE2D1 (BIND) [PMID 15494311]; UQCRC1 (BioGRID) [PMID 30352685]; UQCRC2 (BioGRID) [PMID 30352685]; VCP (BioGRID) [PMID 30352685]; VDAC1 (BioGRID) [PMID 30352685]; VIPR1 (BioGRID) [PMID 33961781]; VMP1 (BioGRID) [PMID 30093494]; XPO1 (BioGRID) [PMID 30352685]; XPO5 (BioGRID) [PMID 30352685]; XPOT (BioGRID) [PMID 30352685]; XRCC5 (BIND) [PMID 15910003]; YIPF6 (BioGRID) [PMID 30352685]; YTHDF2 (BioGRID) [PMID 30352685]; YWHAE (BIND) [PMID 15494311]; ZBTB17 (BIND) [PMID 15856024]; ZBTB33 (BIND) [PMID 15543138]; ZW10 (BioGRID) [PMID 30352685]; ZZEF1 (BioGRID) [PMID 30352685].